GO term: ceramide translocation
Species: Mus musculus
Database: Gene Ontology annotations
Description: The movement of a ceramide molecule from one leaflet of a membrane bilayer to the opposite leaflet.
Identifier: GO:0099040
Parent terms: is a ceramide transport; is a sphingolipid translocation
Aspect: biological process
Evidence codes: IBA biological aspect of ancestor; IDA direct assay; ISO sequence orthology

Genes annotated directly (3):
- Abca2 (ATP-binding cassette, sub-family A member 2): involved in, ISO
- Abcb1a (ATP-binding cassette, sub-family B member 1A): involved in, IDA PMID:8898203; IBA; ISO
- Abcb1b (ATP-binding cassette, sub-family B member 1B): involved in, IBA; ISO
